Organism: Homo sapiens
Source: ChEA3 tissue library, prostate
Content: genes co-expressed with the factor in samples of this tissue

Co-expressed genes (300):
ANGPTL5, CES5A, TSKS, CIDEA, PSD, RHOXF1, BIRC7, RIT2, DEFB124, LGALS12, XPNPEP2, CTD-2587H24.4, RP11-578F21.6, HAND1, SEL1L2, CTD-2026G22.1, AC002985.3, FABP4, MROH2A, SLC5A7, SLC39A12, PPP1R14A, KRT83, CTD-2528L19.4, HAS1,
SNCG, CHURC1-FNTB, RP5-874C20.8, IL13, BTBD16, RP3-369A17.6, EGFL6, SLN, CEACAM21, FXYD6-FXYD2, NT5C3AP1, HCST, COX7A1, AURKC, CASR, TBX20, VIP, SNX31, CES1P1, SPINK4, MAMSTR, S100A6, GLT1D1, GSTM1, WDR49,
ARPC4-TTLL3, RP11-244E17.1, SLC13A2, TH, SYN1, BCO1, INMT-MINDY4, TNNI2, AOC4P, ATP13A4, ART5, TSNAXIP1, PTGS1, VASP, REM1, WASHC3, NR1H4, MYO18B, TNNT3, IGLV8-61, CD81, PLAAT5, GFRA3, DYNC1I1, HSPA12B,
CH17-224D4.2, PSME1, PKD2L1, COLEC10, TULP2, ZNF833P, SHD, RSPO2, CCDC178, NYAP1, RARRES2, PIWIL4, NPAS1, PPP1R36, GNA14, SLC6A12, EVPLL, ZFYVE21, CRB2, CSNK1A1P1, AC084219.2, GAP43, TOR1AIP1, GAL3ST1, KCNIP1,
SH3GL1P3, CLU, RASGEF1C, PKIG, RNF130, P2RX6, NSMCE1, IL34, ODAD4, SEZ6L, AC008074.1, MYL6, CTC-260E6.2, BATF, MYOZ1, GEM, RTN2, HS3ST6, TNNT2, EBF3, SKAP1, NCAPH2, AC002310.11, THPO, LGI4,
LRRC23, TYROBP, ADCY8, DRC10, SLC2A8, PMF1-BGLAP, OCEL1, CTSF, EGFL7, CPNE6, ADGRB3, DYRK4, PMM1, TBX4, ALG1L1P, EIF1, PRIMPOL, TAC1, CCDC69, TDRD3, SMIM26, RBP1, COX7A2, CATSPER3, HPD,
RIBC1, PKHD1L1, PDK2, SLC30A8, DNAAF19, ARHGEF25, TMEM219, ZNF222, DNAAF11, SYS1-DBNDD2, RAB3IL1, SLC8A3, GRIN3B, IFFO1, CCDC61, WDR25, RAP1A, PTPN5, CD19, ZHX1-C8orf76, ZNF34, DPEP2, SPAG7, RNF122, PRPH,
ABI3, THYN1, PTPRN, KLHL13, ZNF846, FHL1, GPR34, NSMCE4A, KCNJ12, KIF25, TCEA2, ALKAL2, HEPH, ZNF143, SLC26A10P, ATOX1, STMN2, ZNF454, GFRA2, BIVM-ERCC5, STX4, KAT5, ZFP2, RAB23, PRMT2,
FKBP7, MTMR14, TRPA1, HOXB8, DHRS12, SCG5, RUNDC3B, ASGR2, PPP1R3F, TMEM255A, PDE1A, ANKRD31, SLC35F1, TMEM258, SNTA1, GPX4, CASTOR1, KCNN1, CYYR1, TAS2R14, MCOLN1, RP11-343C2.11, DBH, TBC1D10A, ZDHHC1,
HLA-DRB1, GALNT15, TMEM132C, RPL28, RBM34, FOLR2, UQCR10, U2AF1L4, PARP16, DYM, ZMYND15, MTCP1, LOC102724594, BLVRB, KCND1, CES1, ZNF410, MFGE8, IL11RA, ZCWPW1, TLE5, HELQ, HCFC1R1, CCDC198, NTHL1,
TMEM176B, PDCD1, UBE2M, DCTN2, PEX11G, DES, ING4, PTPRA, CAT, TRAPPC1, SAAL1, NIPSNAP3B, CCDC102A, CCM2L, PIP4P2, GYG2, ZNF77, AMPH, CHCHD6, FAM149A, C7, HCN2, RPS16, SNRPD2, TRIM63,
NHEJ1, LHPP, ZNF202, TRA2A, CD9, CAMLG, NT5M, VPS37D, LCA5, FXYD6, LCN12, HPGDS, CUTC, PGLS, LENG1, CDH19, BFSP1, GALNT8, CHRDL2, PLIN1, SRPK3, TMCO6, MSANTD3-TMEFF1, GKAP1, COL4A6

Transcription factor: ZIM2 (zinc finger imprinted 2)
